# glucuronate catabolic process

Organism: Escherichia coli K-12
Source: Gene Ontology annotations
Aspect: biological process
Evidence codes: IEA electronic annotation

The chemical reactions and pathways resulting in the breakdown of glucuronate, any salt or ester of glucuronic acid.

Genes annotated directly (2):
- uxuA (D-mannonate dehydratase): involved in, IEA
- uxaC (D-glucoronate/D-galacturonate isomerase): involved in, IEA

Further genes annotated to more specific terms (5):
- kdgK (2-dehydro-3-deoxygluconokinase)
- kduD (2-keto-3-deoxy-D-gluconate dehydrogenase)
- kduI (5-dehydro-4-deoxy-D-glucuronate isomerase)
- uxuB (D-mannonate oxidoreductase)
- ydjH (L-glycero-L-galacto-octuluronate kinase)

Identifier: GO:0006064
Synonyms: glucuronate breakdown; glucuronate catabolism; glucuronate degradation
Parent terms: is a glucuronate metabolic process; is a monocarboxylic acid catabolic process
Child terms with annotated genes: D-glucuronate catabolic process (7)
